Organism: Homo sapiens
Source: Harmonizome dataset PFOCR Pathway Figure Associations 2023
Set type: pathway

Genes (8):
- ARL1 (ARF like GTPase 1)
- ARF5 (ARF GTPase 5)
- CAPS (calcyphosine)
- GBF1 (golgi brefeldin A resistant guanine nucleotide exchange factor 1)
- ARF1 (ARF GTPase 1)
- ASAP1 (ArfGAP with SH3 domain, ankyrin repeat and PH domain 1)
- ARF4 (ARF GTPase 4)
- ARF3 (ARF GTPase 3)

Set: PMC3245550__F2
Arf Family G Proteins and their regulators: roles in membrane transport, development and disease (Pathway Figure Optical Character Recognition, )
Study: PMC3245550
Link: https://pfocr.wikipathways.org/figures/PMC3245550__F2.html
